sulfasalazine
Homo sapiens, DSigDB

Evidence: PubChem bioassay activity

Targets (3):
- MAPT (microtubule associated protein tau): Potency 12.5893 uM
- HPGD (15-hydroxyprostaglandin dehydrogenase): Potency 14.1254 uM; Potency 15.8489 uM
- HIF1A (hypoxia inducible factor 1 subunit alpha): Potency 0.2239 uM
